GO term: signal transduction involved in regulation of gene expression
Species: Xenopus tropicalis
Database: Gene Ontology annotations
Description: Any process that modulates the frequency, rate or extent of gene expression as a consequence of a process in which a signal is released and/or conveyed from one location to another.
Identifier: GO:0023019
Parent terms: is a signal transduction; part of regulation of gene expression
Aspect: biological process
Evidence codes: IBA biological aspect of ancestor

Genes annotated directly (2):
- cer1 (cerberus 1, DAN family BMP antagonist): involved in, IBA
- dand5 (DAN domain family member 5, BMP antagonist): involved in, IBA
